# nuclear DNA-directed RNA polymerase complex (GO:0055029)

Organism: Caenorhabditis elegans
Source: WormEnrichr library GO Cellular Component AutoRIF
Set type: genes linked to the term through PubMed papers that mention both

Genes (10):
hrde-1, hsp-16.2, imb-1, npp-13, npp-3, prde-1, rbbp-5, set-1, snpc-4, wdr-5.1
